Disease: apparent mineralocorticoid excess
Species: Homo sapiens
Database: GenCC gene-disease validity submissions
Identifier: MONDO:0009025

Genes (1):
- HSD11B2 (hydroxysteroid 11-beta dehydrogenase 2): definitive (autosomal recessive, ClinGen) PMID:7670488 PMID:8538347; strong (autosomal recessive, Labcorp Genetics (formerly Invitae)) PMID:12860834 PMID:15134813; supportive (autosomal recessive, Orphanet) PMID:10523339; strong (autosomal recessive, PanelApp Australia) PMID:7670488 PMID:9683587
